male germ-line stem cell asymmetric division (GO:0048133)
Drosophila melanogaster, FlyEnrichr library GO Biological Process GeneRIF Predicted zscore

Set type: genes predicted for the term from their co-expression with genes already linked to it

Genes (27):
Nup153, Rox8, Blm, PDZ-GEF, Set8, Mi-2, sqd, nito, mud, Mgtor, ana1, asp, Ino80, Smurf, dx, JIL-1, Polr2A, jumu, pzg, rin, Girdin, Spc105R, H, Trf2, Cenp-C,
Nup358, hang
